GO term: acireductone synthase activity
Species: Saccharomyces cerevisiae S288C
Database: Gene Ontology annotations
Description: Catalysis of the reactions:5-methylsulfanyl-2,3-dioxopentyl phosphate + H2O = 1,2-dihydroxy-5-(methylsulfanyl)pent-1-en-3-one + phosphate.
Identifier: GO:0043874
Parent terms: is a phosphatase activity
Aspect: molecular function
Evidence codes: IBA biological aspect of ancestor; IEA electronic annotation; ISS sequence or structural similarity; RCA reviewed computational analysis

Genes annotated directly (1):
- UTR4 (putative acireductone synthase UTR4): enables, IEA; IBA; RCA (part of L-methionine salvage; occurs in cytosol; has input water; has input 5-(methylsulfanyl)-2,3-dioxopentyl phosphate(2-); has output hydron); ISS PMID:15102328
